Disease: developmental and epileptic encephalopathy 54
Species: Danio rerio
Database: Alliance of Genome Resources disease annotations
Description: A developmental and epileptic encephalopathy characterized by delayed psychomotor development, early-onset refractory seizures, and severe intellectual disability that has material basis in heterozygous mutation in the HNRNPU gene on chromosome 1q44.
Identifier: DOID:0080418
Synonyms: DEE54; early infantile epileptic encephalopathy 54; EIEE54
Parent terms: is a early infantile epileptic encephalopathy; is a autosomal dominant disease; is a developmental and epileptic encephalopathy
Evidence codes: IEA electronic annotation

Associated genes (2):
- hnrnpua (heterogeneous nuclear ribonucleoprotein Ua): implicated via orthology, IEA based on HNRNPU (Hsa), Hnrnpu (Mmu)
- hnrnpub (heterogeneous nuclear ribonucleoprotein Ub): implicated via orthology, IEA based on HNRNPU (Hsa), Hnrnpu (Mmu)
